phosphatidate cytidylyltransferase activity
Dictyostelium discoideum, Gene Ontology annotations

Catalysis of the reaction: CTP + phosphatidate = diphosphate + CDP-diacylglycerol.

Identifier: GO:0004605
Synonyms: CDP-diacylglycerol synthase activity; CDP-diglyceride diphosphorylase activity; CDP-diglyceride pyrophosphorylase activity; CDP-diglyceride synthase activity
Parent terms: is a cytidylyltransferase activity
Aspect: molecular function
Evidence codes: IBA biological aspect of ancestor; IEA electronic annotation; ISS sequence or structural similarity

Genes annotated directly (2):
- cdsA (CDP-diacylglycerol synthase): enables, IEA; IBA
- DDB_G0277049 (mitochondrial matrix Mmp37 family protein): enables, IEA; ISS; IBA
